Disease: autosomal dominant tubulointerstitial kidney disease 2
Species: Caenorhabditis elegans
Database: Alliance of Genome Resources disease annotations
Description: An autosomal dominant tubulointerstitial kidney disease characterized by adult onset of impaired renal function and salt wasting resulting in chronic renal insufficiency and end-stage renal failure by the sixth decade that has material basis in eterozygous mutation in the MUC1 gene on chromosome 1q22.
Identifier: DOID:0061118
Synonyms: ADMCKD1; ADTKD2; AUTOSOMAL DOMINANT MEDULLARY CYSTIC KIDNEY DISEASE WITH OR WITHOUT HYPERURICEMIA; MCKD1; medullary cystic kidney disease 1; medullary cystic kidney disease, autosomal dominant
Parent terms: is a autosomal dominant tubulointerstitial kidney disease
Evidence codes: IEA electronic annotation

Associated genes (2):
- Y46B2A.3 (Fibrinogen C-terminal domain-containing protein): implicated via orthology, IEA based on MUC1 (Hsa)
- cnp-2 (Calcineurin-interacting protein 2): implicated via orthology, IEA based on MUC1 (Hsa)
